MAGEA1
Homo sapiens, Enrichr library BioPlex 2017

Set type: proteins that physically interact with the named protein or belong to its complex
Resource: http://bioplex.hms.harvard.edu/

Genes (33):
- GPS1 (G protein pathway suppressor 1)
- MAGEB4 (MAGE family member B4)
- CCDC14 (coiled-coil domain containing 14)
- GLYR1 (glyoxylate reductase 1 homolog)
- WDR26 (WD repeat domain 26)
- DST (dystonin)
- MAGEA9B (MAGE family member A9B)
- PBX3 (PBX homeobox 3)
- CCDC88A (coiled-coil and HOOK domain protein 88A)
- CCDC102A (coiled-coil domain containing 102A)
- ANKHD1-EIF4EBP3 (ANKHD1-EIF4EBP3 readthrough)
- GTF2I (general transcription factor IIi)
- EEF1A1 (eukaryotic translation elongation factor 1 alpha 1)
- NAP1L3 (nucleosome assembly protein 1 like 3)
- MAGEB3 (MAGE family member B3)
- HSPBAP1 (HSPB1 associated protein 1)
- PICK1 (protein interacting with PRKCA 1)
- FBXL18 (F-box and leucine rich repeat protein 18)
- CTU1 (cytosolic thiouridylase subunit 1)
- SETDB1 (SET domain bifurcated histone lysine methyltransferase 1)
- DCAF6 (DDB1 and CUL4 associated factor 6)
- MAGEB6 (MAGE family member B6)
- UBE3A (ubiquitin protein ligase E3A)
- IQGAP2 (IQ motif containing GTPase activating protein 2)
- ANKHD1 (ankyrin repeat and KH domain containing 1)
- RCOR3 (REST corepressor 3)
- PBX1 (PBX homeobox 1)
- MEAF6 (MYST/Esa1 associated factor 6)
- EIF4G2 (eukaryotic translation initiation factor 4 gamma 2)
- PBX2 (PBX homeobox 2)
- SPAG1 (sperm associated antigen 1)
- FASTKD2 (FASTK mitochondrial RNA regulator 2)
- ANKRD17 (ankyrin repeat domain 17)
